Disease: Atypical Hemolytic Uremic Syndrome
Species: Homo sapiens
Database: DisGeNET, curated associations
UMLS: C2931788
Class: Disease or Syndrome

Associated genes (10):
- CFH (complement factor H): score 0.70; CTD; 2 papers
- CD46 (CD46 molecule): score 0.70; CTD, GENOMICS_ENGLAND; 2 papers
- DGKE (diacylglycerol kinase epsilon): score 0.70; CTD, GENOMICS_ENGLAND; 2 papers
- CFB (complement factor B): score 0.60; CTD, GENOMICS_ENGLAND; 3 papers
- C3 (complement C3): score 0.60; CTD, GENOMICS_ENGLAND; 1 papers
- THBD (thrombomodulin): score 0.57; CTD, GENOMICS_ENGLAND; 1 papers
- CFHR1 (complement factor H related 1): score 0.40; CTD; 0 papers
- CFHR3 (complement factor H related 3): score 0.40; CTD; 0 papers
- CFI (complement factor I): score 0.39; CTD; 0 papers
- VTN (vitronectin): score 0.31; GENOMICS_ENGLAND; 1 papers
